Mycolicibacterium smegmatis MC2 155: curated Gene Ontology annotations (part 1 of 2)
Source: UniProt-GOA
Evidence codes: EXP inferred from experiment; IC inferred by curator; IDA direct assay; IGC genomic context; IGI genetic interaction; IMP mutant phenotype; IPI physical interaction; ISS sequence or structural similarity; TAS traceable author statement

DNA damage response, signal transduction resulting in transcription (biological process, GO:0042772)
- siwR (Stress-involved WYL domain-containing regulator): involved in, IDA PMID:38042942

L-alanine catabolic process (biological process, GO:0042853)
- ald (Alanine dehydrogenase): involved in, ISS

aflatoxin catabolic process (biological process, GO:0046223)
- MSMEG_3380 (Pyridoxamine 5'-phosphate oxidase N-terminal domain-containing protein): involved in, IDA PMID:20807200
- MSMEG_5998 (Deazaflavin-dependent nitroreductase family protein): involved in, IDA PMID:20807200

branched-chain amino acid metabolic process (biological process, GO:0009081)
- ilvE (Branched-chain-amino-acid aminotransferase): involved in, IDA PMID:20445230

carbohydrate catabolic process (biological process, GO:0016052)
- derK (D-erythrulose kinase): involved in, IMP PMID:26560079
- lerI (L-erythrulose-1-phosphate isomerase): involved in, IMP PMID:26560079
- derI1 (D-erythrulose-4-phosphate isomerase 1): involved in, IMP PMID:26560079
- eltD (Erythritol/L-threitol dehydrogenase): involved in, IMP PMID:26560079
- lerK (L-erythrulose 1-kinase): involved in, IMP PMID:26560079
- dthD (D-threitol dehydrogenase): involved in, IMP PMID:26560079
- derI2 (D-erythrulose-4-phosphate isomerase 2): involved in, IMP PMID:26560079

carbohydrate phosphorylation (biological process, GO:0046835)
- mak (Maltokinase): involved in, ISS

carbohydrate transport (biological process, GO:0008643)
- thpA (D-threitol-binding protein): involved in, IGC PMID:26560079
- xypA (Xylitol-binding protein): involved in, IGC PMID:26560079
- eltP (Erythritol/L-threitol-binding protein): involved in, IGC PMID:26560079

carbohydrate utilization (biological process, GO:0009758)
- thpA: involved in, IMP PMID:26560079
- derK: involved in, IMP PMID:26560079
- lerI: involved in, IMP PMID:26560079
- derI1: involved in, IMP PMID:26560079
- eltD: involved in, IMP PMID:26560079
- eltP: involved in, IMP PMID:26560079
- lerK: involved in, IMP PMID:26560079
- dthD: involved in, IMP PMID:26560079
- derI2: involved in, IMP PMID:26560079

cell division (biological process, GO:0051301)
- ripA (Peptidoglycan endopeptidase RipA): involved in, IMP PMID:18463693

cell wall biogenesis (biological process, GO:0042546)
- mmpL3 (Trehalose monomycolate exporter MmpL3): involved in, IDA PMID:28698380; involved in, IMP PMID:31239378; involved in, IMP PMID:22520756

cell wall macromolecule biosynthetic process (biological process, GO:0044038)
- aftA (Galactan 5-O-arabinofuranosyltransferase): involved in, IDA PMID:18556798
- glfT1 (Galactofuranosyltransferase GlfT1): involved in, IDA PMID:18055597
- glfT2 (Galactofuranosyltransferase GlfT2): involved in, ISS

cell wall macromolecule catabolic process (biological process, GO:0016998)
- ripA: involved in, IGI with UniProtKB:A0R3E0 PMID:18463693; involved in, IMP PMID:18463693
- rpfB (Resuscitation-promoting factor RpfB): involved in, IGI with UniProtKB:A0QX22 PMID:18463693

cell wall organization (biological process, GO:0071555)
- aftA: involved in, IDA PMID:18556798
- glfT1: involved in, IDA PMID:18055597
- glfT2: involved in, ISS

cell wall organization or biogenesis (biological process, GO:0071554)
- ripA: involved in, IGI with UniProtKB:O53168 PMID:18463693

cellular response to carbohydrate stimulus (biological process, GO:0071322)
- thpA: involved in, IDA PMID:26560079
- derK: involved in, IDA PMID:26560079
- xypA: involved in, IDA PMID:26560079
- derI1: involved in, IDA PMID:26560079
- eltD: involved in, IDA PMID:26560079
- eltP: involved in, IDA PMID:26560079
- lerK: involved in, IDA PMID:26560079
- dthD: involved in, IDA PMID:26560079
- derI2: involved in, IDA PMID:26560079

cellular response to ionizing radiation (biological process, GO:0071479)
- sir2 (NAD-dependent protein deacylase Sir2): involved in, IMP PMID:21637345

chorismate metabolic process (biological process, GO:0046417)
- MSMEG_5536 (Intracellular chorismate mutase): involved in, IDA PMID:17965159
- MSMEG_2111 (Secreted chorismate mutase): involved in, IDA PMID:17965159

coumarin catabolic process (biological process, GO:0046226)
- MSMEG_3380: involved in, IDA PMID:20807200

double-strand break repair via nonhomologous end joining (biological process, GO:0006303)
- ligD (Multifunctional non-homologous end joining protein LigD): involved in, IMP PMID:15778718; involved in, IPI with UniProtKB:A0R2N3 PMID:21637345
- sir2: involved in, IMP PMID:21637345; involved in, IPI with UniProtKB:A0R3S7 PMID:21637345; involved in, IPI with UniProtKB:A0R3R7 PMID:21637345
- ku (Non-homologous end joining protein Ku): involved in, IMP PMID:15778718; involved in, IPI with UniProtKB:A0R2N3 PMID:21637345

ergothioneine biosynthetic process (biological process, GO:0052699)
- egtC (Gamma-glutamyl-hercynylcysteine sulfoxide hydrolase): involved in, IDA PMID:20420449
- egtB (Hercynine oxygenase): involved in, IDA PMID:20420449
- egtD (Histidine N-alpha-methyltransferase): involved in, IDA PMID:20420449
- egtE (Hercynylcysteine sulfoxide lyase): involved in, IDA PMID:20420449

fatty acid elongation (biological process, GO:0030497)
- mabA (3-oxoacyl-[acyl-carrier-protein] reductase MabA): involved in, ISS

geranylgeranyl diphosphate biosynthetic process (biological process, GO:0033386)
- MSMEG_4240 (Polyprenyl synthetase): involved in, IDA PMID:23493556

glycogen metabolic process (biological process, GO:0005977)
- treS (Trehalose synthase/amylase TreS): involved in, IDA PMID:18505459

glycolipid biosynthetic process (biological process, GO:0009247)
- pimA (Phosphatidyl-myo-inositol mannosyltransferase): involved in, IDA PMID:19638342
- patA (Phosphatidylinositol mannoside acyltransferase): involved in, IMP PMID:12851411
- pimE (Polyprenol-phosphate-mannose-dependent alpha-(1-2)-phosphatidylinositol pentamannoside mannosyltransferase): involved in, IDA PMID:16803893
- MSMEG_5130 (Probable monoacyl phosphatidylinositol tetramannoside-binding protein LpqW): involved in, IDA PMID:18344361
- pimB (GDP-mannose-dependent alpha-(1-6)-phosphatidylinositol monomannoside mannosyltransferase): involved in, IDA PMID:19638342
- mgtA (GDP-mannose-dependent alpha-mannosyltransferase): involved in, ISS

inositol biosynthetic process (biological process, GO:0006021)
- impA (Inositol-1-monophosphatase ImpA): involved in, IMP PMID:9401044

interstrand cross-link repair (biological process, GO:0036297)
- lhr (Lhr helicase/ probable uracil glycosylase): involved in, IMP PMID:39012146

intracellular protein localization (biological process, GO:0008104)
- cwsA (Cell wall synthesis protein CwsA): involved in, IMP PMID:23002219

mRNA processing (biological process, GO:0006397)
- rne (Ribonuclease E): involved in, IMP PMID:22014150

maltose metabolic process (biological process, GO:0000023)
- treS: involved in, IDA PMID:18505459

menaquinone biosynthetic process (biological process, GO:0009234)
- menB (1,4-dihydroxy-2-naphthoyl-CoA synthase): involved in, ISS
- menJ (Menaquinone reductase): involved in, IMP PMID:26436137

modification-dependent protein catabolic process (biological process, GO:0019941)
- pup (Prokaryotic ubiquitin-like protein Pup): involved in, IDA PMID:19028679
- dop (Pup deamidase/depupylase): involved in, IMP PMID:20025664

mycofactocin biosynthetic process (biological process, GO:0140604)
- mftD (Pre-mycofactocin synthase): involved in, ISS

mycolate cell wall layer assembly (biological process, GO:0071769)
- mmpL3: involved in, IDA PMID:28698380; involved in, IMP PMID:31239378; involved in, IMP PMID:22520756

mycolic acid biosynthetic process (biological process, GO:0071768)
- mmpL3: involved in, IDA PMID:28698380; involved in, IMP PMID:31239378; involved in, IMP PMID:22520756

mycothiol metabolic process (biological process, GO:0010126)
- mca (Mycothiol S-conjugate amidase): involved in, IDA PMID:10978158

mycothiol-dependent detoxification (biological process, GO:0010127)
- mca: involved in, IDA PMID:10978158

negative regulation of DNA-templated transcription (biological process, GO:0045892)
- MSMEG_6503 (HTH tetR-type domain-containing protein): involved in, IDA PMID:20624223
- ethR (HTH-type transcriptional regulator EthR): involved in, IMP PMID:10869356

obsolete aromatic amino acid biosynthetic process, prephenate pathway (biological process, GO:0009095)
- MSMEG_5536: involved in, ISS

peptidoglycan catabolic process (biological process, GO:0009253)
- ripA: involved in, IGI with UniProtKB:A0R3E0 PMID:18463693; involved in, IMP PMID:18463693
- rpfB: involved in, IGI with UniProtKB:A0QX22 PMID:18463693

phosphatidylinositol metabolic process (biological process, GO:0046488)
- pimA: involved in, IDA PMID:19638342

phospholipid biosynthetic process (biological process, GO:0008654)
- pgsA (Phosphatidylinositol phosphate synthase): involved in, ISS

phospholipid transport (biological process, GO:0015914)
- mmpL3: involved in, IC PMID:31113875

polyprenol biosynthetic process (biological process, GO:0016094)
- uppS ((2Z,6E)-farnesyl diphosphate synthase): involved in, ISS

polysaccharide biosynthetic process (biological process, GO:0000271)
- rmlD (dTDP-4-dehydrorhamnose reductase): involved in, IGI with UniProtKB:P9WH09 PMID:12029057
- rmlA (Glucose-1-phosphate thymidylyltransferase): involved in, IDA PMID:9084178
- rmlC (dTDP-4-dehydrorhamnose 3,5-epimerase): involved in, IGI with UniProtKB:P9WH11 PMID:16472764
- rmlB (dTDP-glucose 4,6-dehydratase): involved in, IGI with UniProtKB:P9WN65 PMID:16472764

positive regulation of DNA-templated transcription (biological process, GO:0045893)
- MSMEG_6189 (CRP-like cAMP-activated global transcriptional regulator): involved in, EXP PMID:24936051

proteasomal protein catabolic process (biological process, GO:0010498)
- pup: involved in, IDA PMID:19028679
- dop: involved in, IMP PMID:20025664

protein localization to plasma membrane (biological process, GO:0072659)
- dnaK (Chaperone protein DnaK): involved in, IMP PMID:25058675

protein pupylation (biological process, GO:0070490)
- pup: involved in, IDA PMID:19028679
- dop: involved in, IMP PMID:20025664

protein-pyridoxal-5-phosphate linkage via peptidyl-N6-pyridoxal phosphate-L-lysine (biological process, GO:0018272)
- ilvE: involved in, IDA PMID:20445230

rRNA processing (biological process, GO:0006364)
- rne: involved in, IMP PMID:22014150
- rnj (Ribonuclease J): involved in, IDA PMID:22014150

regulation of DNA-templated transcription (biological process, GO:0006355)
- kstR2 (HTH-type transcriptional repressor KstR2): involved in, IMP PMID:20167624
- kstR (HTH-type transcriptional repressor KstR): involved in, IMP PMID:17635188

regulation of cell shape (biological process, GO:0008360)
- ripA: involved in, IMP PMID:18463693

regulation of cellular response to stress (biological process, GO:0080135)
- siwR: involved in, IDA PMID:38042942

regulation of membrane potential (biological process, GO:0042391)
- mmpL3: involved in, IDA PMID:28703701

response to antibiotic (biological process, GO:0046677)
- rbpA (RNA polymerase-binding protein RbpA): involved in, IDA PMID:19926651
- mmpL3: involved in, IMP PMID:28703701

response to xenobiotic stimulus (biological process, GO:0009410)
- mmpL3: involved in, IDA PMID:30682372

rhamnose biosynthetic process (biological process, GO:0019300)
- rmlA: involved in, IDA PMID:9084178

steroid biosynthetic process (biological process, GO:0006694)
- MSMEG_5835 (KsdD-like steroid dehydrogenase MSMEG_5835): involved in, IMP PMID:16000729
- kshA (3-ketosteroid-9-alpha-monooxygenase, oxygenase component): involved in, IMP PMID:17021205
- ksdD (3-oxosteroid 1-dehydrogenase): involved in, IDA PMID:16000729

trehalose biosynthetic process (biological process, GO:0005992)
- mak: involved in, ISS

trehalose catabolic process (biological process, GO:0005993)
- MSMEG_4535 (Trehalase): involved in, IDA PMID:17319935

trehalose metabolic process (biological process, GO:0005991)
- treS: involved in, IDA PMID:18505459

trehalose transport (biological process, GO:0015771)
- mmpL3: involved in, IDA PMID:28698380; involved in, IMP PMID:31239378; involved in, IMP PMID:22520756

xenobiotic catabolic process (biological process, GO:0042178)
- nfnB (Nitroreductase NfnB): involved in, IDA PMID:22069462; involved in, IMP PMID:20624223

cell envelope (cellular component, GO:0030313)
- pE (Acyltransferase PE): located in, EXP PMID:32554804

cell pole (cellular component, GO:0060187)
- mmpL3: located in, IDA PMID:31239378

cell septum (cellular component, GO:0030428)
- lamA (Divisome factor lamA): located in, EXP PMID:28569798
- mmpL3: located in, IDA PMID:31239378
- ttfA (Trehalose monomycolate transport factor A): located in, EXP PMID:31239378
- MSMEG_5308 (Seven-bladed beta-propeller protein MSMEG_5308): located in, EXP PMID:31239378
- pgfA (Polar growth factor A): located in, EXP PMID:36346214

cell surface (cellular component, GO:0009986)
- groEL2 (Chaperonin GroEL 2): located in, ISS

cell tip (cellular component, GO:0051286)
- mmpL3: located in, EXP PMID:36346214; located in, IDA PMID:31239378
- ttfA: located in, EXP PMID:31239378
- MSMEG_5308: located in, EXP PMID:31239378
- pgfA: located in, EXP PMID:36346214

cytoplasm (cellular component, GO:0005737)
- pdtaS (Sensor histidine kinase PdtaS): located in, ISS
- ppm1 (Polyprenol monophosphomannose synthase): located in, EXP PMID:12427759
- espE (ESX-1 secretion-associated protein EspE): located in, EXP PMID:22233444
- rne: located in, EXP PMID:35521527
- espG3 (ESX-3 secretion-associated protein EspG3): located in, ISS
- glnA (Glutamine synthetase): located in, ISS
- MSMEG_4891 (Alkyl hydroperoxide reductase C): located in, ISS
- eccA1 (ESX-1 secretion system protein EccA1): located in, ISS
- saeC (Putative ESX-1 scaffolding and assembly protein SaeC): located in, EXP PMID:22233444
- saeA (Putative ESX-1 scaffolding and assembly protein SaeA): located in, EXP PMID:22233444
- dnaN (Beta sliding clamp): located in, ISS
- eccA3 (ESX-3 secretion system protein EccA3): located in, ISS
- espG1 (ESX-1 secretion-associated protein EspG1): located in, ISS

cytosol (cellular component, GO:0005829)
- ald: located in, IDA PMID:9493394

extracellular region (cellular component, GO:0005576)
- esxG (ESAT-6-like protein EsxG): located in, EXP PMID:24803520
- esxA (ESAT-6-like protein EsxA): located in, EXP PMID:15687187
- esxH (ESAT-6-like protein EsxH): located in, EXP PMID:19846780; located in, EXP PMID:24803520
- esxB (ESAT-6-like protein EsxB): located in, EXP PMID:15687187
- MSMEG_2111: located in, ISS

membrane (cellular component, GO:0016020)
- pgfA: located in, EXP PMID:36346214

periplasmic space (cellular component, GO:0042597)
- dprE2 (Decaprenylphosphoryl-2-keto-beta-D-erythro-pentose reductase): located in, ISS
- dprE1 (Decaprenylphosphoryl-beta-D-ribose oxidase): located in, ISS
- pgfA: located in, EXP PMID:36346214

plasma membrane (cellular component, GO:0005886)
- MSMEG_0220 (Monoacylglycerol lipase): located in, TAS PMID:20601476
- irtB (Mycobactin import ATP-binding/permease protein IrtB): located in, ISS
- mycP1 (Mycosin-1): located in, ISS
- MSMEG_5536: located in, ISS
- aroG (Phospho-2-dehydro-3-deoxyheptonate aldolase AroG): located in, ISS
- eccD3 (ESX-3 secretion system protein EccD3): located in, ISS
- MSMEG_5447 (Polyprenol-phosphate-mannose--protein mannosyltransferase): located in, ISS
- fhaB (FHA domain-containing protein FhaB): located in, ISS
- aftA: located in, ISS
- mmpL3: located in, IDA PMID:28698380; located in, IDA PMID:30682372; located in, IDA PMID:31113875
- glfT1: located in, ISS
- patA: located in, EXP PMID:12851411; located in, EXP PMID:29185694; located in, EXP PMID:26965057
- lnt (Apolipoprotein N-acyltransferase): located in, EXP PMID:12427759
- pimE: located in, EXP PMID:16803893
- ttfA: located in, EXP PMID:31239378
- uppS: located in, IDA PMID:11004176; located in, EXP PMID:11004176
- ethA (FAD-containing monooxygenase EthA): located in, ISS
- MSMEG_6401 (Decaprenyl-phosphate phosphoribosyltransferase): located in, EXP PMID:18310020
- pbpA (Peptidoglycan D,D-transpeptidase PbpA): located in, ISS
- eccC3 (ESX-3 secretion system protein EccC3): located in, ISS
- irtA (Mycobactin import ATP-binding/permease protein IrtA): located in, ISS
- glfT2: located in, ISS
- eccE3 (ESX-3 secretion system protein EccE3): located in, ISS
- eccB3 (ESX-3 secretion system ATPase EccB3): located in, ISS

proteasome core complex, alpha-subunit complex (cellular component, GO:0019773)
- prcA (Proteasome subunit alpha): part of, ISS

proteasome core complex, beta-subunit complex (cellular component, GO:0019774)
- prcB (Proteasome subunit beta): part of, ISS

protein-DNA complex (cellular component, GO:0032993)
- MSMEG_6189: part of, IMP PMID:24936051
- lexA (LexA repressor): part of, IMP PMID:12029045; part of, IMP PMID:9427395

1,4-dihydroxy-2-naphthoyl-CoA synthase activity (molecular function, GO:0008935)
- menB: enables, IDA PMID:20643650; enables, ISS

2-hydroxy-3-oxoadipate synthase activity (molecular function, GO:0050439)
- kgd (Multifunctional 2-oxoglutarate metabolism enzyme): enables, EXP PMID:21867916

2-methylisocitrate dehydratase activity (molecular function, GO:0047456)
- acnA (Aconitate hydratase A): enables, ISS
